Cell type: Spermatogonial cell, Testis
Species: Mus musculus
Database: CellMarker 2.0
Cell Ontology: CL:0000020
Papers: Alginate oligosaccharides improve germ cell development and testicular microenvironment to rescue busulfan disrupted spermatogenesis. Theranostics 2020 (PMID 32194870)
Tissue: Testis
Condition: normal

Marker genes (9):
- Dazl (deleted in azoospermia-like): experiment (PMID 32194870)
- Id4 (inhibitor of DNA binding 4): experiment (PMID 32194870)
- Noc4l (NOC4 like): experiment (PMID 32194870)
- Ptrhd1 (peptidyl-tRNA hydrolase domain containing 1): experiment (PMID 32194870)
- Rec8 (REC8 meiotic recombination protein): experiment (PMID 32194870)
- Spo11 (SPO11 initiator of meiotic double stranded breaks): experiment (PMID 32194870)
- Stk31 (serine threonine kinase 31): experiment (PMID 32194870)
- Sycp1 (synaptonemal complex protein 1): experiment (PMID 32194870)
- Sycp3 (synaptonemal complex protein 3): experiment (PMID 32194870)
